# Action myoclonus-renal failure syndrome

Organism: Homo sapiens
Source: Orphanet rare diseases and associated genes

A rare epilepsy syndrome characterized by progressive myoclonus epilepsy in association with primary glomerular disease. Patients present with neurologic symptoms (including tremor, action myoclonus, tonic-clonic seizures, later ataxia and dysarthria) that may precede, occur simultaneously or be followed by renal manifestations including proteinuria that progresses to nephrotic syndrome and end-stage renal disease. In some patients, sensorimotor peripheral neuropathy, sensorineural hearing loss and dilated cardiomyopathy are associated symptoms.

Associated genes (1):
- SCARB2 (scavenger receptor class B member 2): disease-causing germline mutation(s) (loss of function), PMID:26677510

Identifier: ORPHA:163696
Parent terms: is a Monogenic disease with epilepsy; is a Disorder with multisystemic involvement and glomerulopathy
